# abnormally decreased number of ceratohyal

Organism: Xenopus laevis
Source: Xenbase phenotype annotations

The presence of a reduced number of ceratohyal.

Genes whose perturbation gives this phenotype (2):
- hes4.S (hes family bHLH transcription factor 4 S homeolog): morpholino injection PMID:25997789
- hes4.L (hes family bHLH transcription factor 4 L homeolog): morpholino injection PMID:25997789

Identifier: XPO:0103885
Synonyms: Reduced number of ceratohyal
